Set: Hypohidrotic ectodermal dysplasia
Species: Homo sapiens
Database: Enrichr library Rare Diseases GeneRIF ARCHS4 Predictions
Set type: genes associated with a disease
Resource: https://www.ncbi.nlm.nih.gov/gene/about-generif

Genes (200):
ABCA7 ABTB1 AC018755.18 ADAM8 ADAR ADGRE5 ADGRG3 AKNA ALOX5 ANXA11 AP5B1 APOBR ARAP1 ARHGAP25 ARHGAP27 ARHGAP30 ARHGAP45 ARHGAP9 ARHGEF1 ARHGEF18 ARRB2 ATG16L2 ATG2A ATP2A3 AXIN1
BAMBI BCL6 CARD11 CARMIL2 CCDC88B CCDC88C CCDC97 CCR3 CD37 CDC42SE1 CEACAM3 CORO1A CRTC2 CSF2RB CSF3R CSK CSNK1G2 CTDSP1 CXCR1 CXCR2 CYTH1 DCAF15 DENND1C DHX34 DNM2
DOK3 DPEP2 EEIG1 ELF4 EVI2B FAM157A FAM53B FBRS FCMR FGD3 FMNL1 FPR1 FPR2 FRAT1 GMIP GNAT3 GPSM3 GRK2 GRK6 HCG27 HCLS1 HLA-A HLA-B HLA-C HLA-E
ICAM3 IL16 IL17RA IL3 IL4R IL6R IRF9 ISY1-RAB43 JAK3 KDM2A KDM6B KDM7A KHNYN KIAA0040 KLF13 KLF2 LAPTM5 LDLRAP1 LILRB3 LIMK2 LITAF LLNLF-173C4.2 LRCH1 LRCH4 LRP10
LSP1 LYN MED25 MEPCE MKNK2 MLLT6 MMP25 MOB3A MYO1F MYO1G N4BP1 NADK NBEAL2 NCF1 NCF1B NCF1C NDOR1 NFAM1 NFKB2 NLRC5 NOD2 OGFR P2RY13 PACS1 PBX2
PCBP1 PIK3CD PPAN-P2RY11 PPP6R1 PRKCD PRKD2 PRMT2IP PSD4 PTPN6 R3HDM4 RARA RASAL3 RASGRP2 RASSF5 RBM38 RELB RGS14 RHOG RIN3 RIPOR2 RNF166 RNF43 RP11-330H6.5 RPS6KA1 RUNX3
SASH3 SBNO2 SELPLG SEPTIN9 SF1 SH3BP1 SHKBP1 SIGLEC5 SIPA1 SLC12A6 SLC12A9 SLC1A5 SLC7A6 SLC9A8 SMAP2 SP1 SPI1 STAT5B STAT6 STK24 STK40 STXBP2 SUN2 TAP1 TBC1D10C
TCIRG1 TFEB TGFB1 THEMIS2 TMC6 TMC8 TNFRSF10C TRAPPC10 TRAPPC14 TREML2 TRIM25 TYK2 UBALD2 UNC13D UNC93B1 UPF1 VASP VSIR WAS WIPF1 XPO6 XXBAC-BPG246D15.9 ZDHHC18 ZNF592 ZNF865
